Disease: immunodeficiency 106
Species: Rattus norvegicus
Database: Rat Genome Database disease ontology annotations
Description: A primary immunodeficiency disease that is characterized by increased susceptibility to viral infections beginning in infancy or early childhood and that has material basis in homozygous or compound heterozygous mutation in the IFNAR1 gene on chromosome 21q22.
Identifier: DOID:0061075
Synonyms: IMD106; immunodeficiency 106, susceptibility to viral infections
Parent terms: is a autosomal recessive disease; is a primary immunodeficiency disease
Evidence codes: ISO sequence orthology

Genes annotated directly (1):
- Ifnar1 (interferon alpha and beta receptor subunit 1): ISO from ClinVar PMID:16199547 | susceptibility, ISO from OMIM
